WRKY31 binding targets
Arabidopsis thaliana, Plant Cistrome DAP-seq (O'Malley et al. 2016)

Family: WRKY
Product: WRKY DNA-binding protein 31
GEO sample: GSM1925709
Assay: DAP-seq on PCR-amplified, unmethylated leaf genomic DNA
Peaks: 3489
Target rule: peak summit from 1,000 bp upstream to 200 bp downstream of the gene start

Genes with a peak near their start (1337):
2A6, 5PTase12, A/N-InvD, AAE18, AAP6, AAT1, ABCB11, ABCB12, ABCB17, ABCC11, ABCG28, ABCG42, ABCI12, ABR1, ACA1, ACA2, ACLA-1, ACLA-3, ACX2, AFO, AGB1, AGL15, AGL66, AGL91, AGL97,
AGP11, AGP2, AGP6, AHP5, AIR12, ALG10, ALPHA-VPE, AMY2, AOC3, APR3, APTX, ARF1, ARFA1E, ASG7, AT1G01100, AT1G01440, AT1G01448, AT1G01660, AT1G02360, AT1G02405, AT1G02410, AT1G02810, AT1G03030, AT1G03370, AT1G04330,
AT1G04390, AT1G04420, AT1G04500, AT1G04501, AT1G04555, AT1G04990, AT1G05020, AT1G05085, AT1G05450, AT1G05575, AT1G05700, AT1G06135, AT1G06170, AT1G06720, AT1G06730, AT1G06923, AT1G07160, AT1G07170, AT1G07175, AT1G07473, AT1G07476, AT1G07700, AT1G09195, AT1G09410, AT1G10040,
AT1G10050, AT1G10180, AT1G10417, AT1G10490, AT1G10745, AT1G10900, AT1G11040, AT1G11050, AT1G11370, AT1G11925, AT1G12030, AT1G12100, AT1G12211, AT1G12380, AT1G12760, AT1G13000, AT1G13010, AT1G13310, AT1G13480, AT1G13485, AT1G13550, AT1G13680, AT1G14688, AT1G14990, AT1G15450,
AT1G15530, AT1G15540, AT1G15670, AT1G16100, AT1G16670, AT1G17010, AT1G17160, AT1G17270, AT1G17600, AT1G17610, AT1G17640, AT1G17850, AT1G17860, AT1G18382, AT1G18485, AT1G18850, AT1G19240, AT1G19380, AT1G19860, AT1G20120, AT1G20380, AT1G20515, AT1G21520, AT1G21928, AT1G21960,
AT1G22200, AT1G22550, AT1G22651, AT1G22810, AT1G23330, AT1G23510, AT1G23710, AT1G23830, AT1G23840, AT1G24010, AT1G24440, AT1G25682, AT1G26100, AT1G26380, AT1G26470, AT1G26930, AT1G27020, AT1G27695, AT1G27820, AT1G28250, AT1G28840, AT1G29357, AT1G29670, AT1G29740, AT1G30020,
AT1G30720, AT1G30780, AT1G31220, AT1G32720, AT1G33475, AT1G33610, AT1G34320, AT1G34470, AT1G35340, AT1G35537, AT1G36970, AT1G43680, AT1G47400, AT1G47470, AT1G48280, AT1G48640, AT1G49000, AT1G49032, AT1G49490, AT1G49790, AT1G49800, AT1G50180, AT1G50603, AT1G51370, AT1G51645,
AT1G51790, AT1G51805, AT1G51850, AT1G51860, AT1G51890, AT1G52000, AT1G52050, AT1G52200, AT1G52900, AT1G53110, AT1G53350, AT1G54230, AT1G54355, AT1G54445, AT1G54700, AT1G55830, AT1G55928, AT1G56060, AT1G56180, AT1G56460, AT1G56540, AT1G56610, AT1G57620, AT1G58060, AT1G58070,
AT1G58225, AT1G59570, AT1G59865, AT1G59910, AT1G60380, AT1G60420, AT1G60783, AT1G60830, AT1G60970, AT1G61370, AT1G61400, AT1G61420, AT1G62270, AT1G63660, AT1G63740, AT1G63820, AT1G63830, AT1G64385, AT1G64910, AT1G65481, AT1G65483, AT1G65486, AT1G65500, AT1G65845, AT1G65850,
AT1G66530, AT1G66780, AT1G66910, AT1G67270, AT1G67635, AT1G67910, AT1G67920, AT1G67930, AT1G68110, AT1G68650, AT1G68680, AT1G69050, AT1G69160, AT1G69660, AT1G69790, AT1G69980, AT1G70420, AT1G70810, AT1G71080, AT1G71691, AT1G72060, AT1G72110, AT1G72120, AT1G72125, AT1G72141,
AT1G72290, AT1G72855, AT1G72860, AT1G72870, AT1G73200, AT1G73740, AT1G74300, AT1G74360, AT1G74440, AT1G74448, AT1G74610, AT1G74620, AT1G74750, AT1G74770, AT1G74780, AT1G74790, AT1G74840, AT1G74870, AT1G75163, AT1G75710, AT1G76070, AT1G76120, AT1G76440, AT1G76450, AT1G76580,
AT1G76600, AT1G76670, AT1G76780, AT1G77290, AT1G77655, AT1G77810, AT1G77815, AT1G78190, AT1G80450, AT2G01010, AT2G01023, AT2G01560, AT2G03020, AT2G03821, AT2G04500, AT2G04740, AT2G04860, AT2G05140, AT2G05752, AT2G05755, AT2G06095, AT2G07180, AT2G07687, AT2G08986, AT2G12290,
AT2G13665, AT2G13760, AT2G13770, AT2G14255, AT2G14635, AT2G14878, AT2G15170, AT2G15340, AT2G15555, AT2G15780, AT2G16530, AT2G16586, AT2G17043, AT2G17525, AT2G17760, AT2G18162, AT2G20350, AT2G20830, AT2G20835, AT2G21010, AT2G22230, AT2G23200, AT2G23321, AT2G23450, AT2G23520,
AT2G24130, AT2G24600, AT2G25355, AT2G25870, AT2G26380, AT2G27320, AT2G27590, AT2G28990, AT2G29065, AT2G29790, AT2G29995, AT2G30000, AT2G31345, AT2G31800, AT2G31810, AT2G32170, AT2G32220, AT2G32295, AT2G32520, AT2G33350, AT2G33780, AT2G33847, AT2G33850, AT2G33930, AT2G33940,
AT2G34330, AT2G34930, AT2G35208, AT2G35380, AT2G35910, AT2G36410, AT2G36440, AT2G36895, AT2G37440, AT2G37820, AT2G37880, AT2G37975, AT2G38550, AT2G38870, AT2G39040, AT2G39170, AT2G39415, AT2G39420, AT2G39518, AT2G39530, AT2G39540, AT2G39580, AT2G39960, AT2G39980, AT2G40010,
AT2G40020, AT2G40113, AT2G40995, AT2G41550, AT2G41640, AT2G42020, AT2G42060, AT2G42110, AT2G42170, AT2G43140, AT2G43610, AT2G43620, AT2G43630, AT2G43690, AT2G43890, AT2G44220, AT2G45406, AT2G45620, AT2G45730, AT2G45850, AT2G46735, AT2G46915, AT2G47200, AT2G47210, AT2G47380,
AT2G47680, AT2G47690, AT3G01400, AT3G01513, AT3G01820, AT3G01830, AT3G01961, AT3G02010, AT3G02250, AT3G02790, AT3G03680, AT3G03845, AT3G03920, AT3G04220, AT3G04250, AT3G04721, AT3G04760, AT3G04854, AT3G04970, AT3G06142, AT3G06520, AT3G06630, AT3G07030, AT3G07200, AT3G07510,
AT3G08600, AT3G09000, AT3G09030, AT3G09960, AT3G10195, AT3G10200, AT3G10250, AT3G10720, AT3G11420, AT3G11640, AT3G11825, AT3G12040, AT3G12950, AT3G13030, AT3G13226, AT3G13335, AT3G13500, AT3G13594, AT3G13880, AT3G14140, AT3G14740, AT3G15250, AT3G15251, AT3G15357, AT3G15518,
AT3G16175, AT3G16300, AT3G16565, AT3G17120, AT3G17140, AT3G17150, AT3G17850, AT3G18450, AT3G18620, AT3G18790, AT3G19010, AT3G19810, AT3G20160, AT3G20430, AT3G20640, AT3G21130, AT3G21351, AT3G21650, AT3G22030, AT3G22060, AT3G22250, AT3G22430, AT3G22530, AT3G23160, AT3G23320,
AT3G24065, AT3G24360, AT3G26115, AT3G26910, AT3G26950, AT3G27090, AT3G27150, AT3G27400, AT3G27845, AT3G27930, AT3G28480, AT3G28630, AT3G29000, AT3G29033, AT3G29785, AT3G33187, AT3G42550, AT3G42970, AT3G43291, AT3G44230, AT3G44700, AT3G44800, AT3G45180, AT3G45420, AT3G45638,
AT3G45670, AT3G45790, AT3G46110, AT3G46140, AT3G46280, AT3G46700, AT3G46850, AT3G46990, AT3G47110, AT3G47543, AT3G47550, AT3G47830, AT3G48080, AT3G48237, AT3G48240, AT3G48410, AT3G48420, AT3G48440, AT3G48710, AT3G49400, AT3G49410, AT3G49610, AT3G50845, AT3G50860, AT3G51340,
AT3G51360, AT3G51450, AT3G52170, AT3G52520, AT3G53170, AT3G53600, AT3G53810, AT3G54520, AT3G54740, AT3G55672, AT3G55677, AT3G55700, AT3G55780, AT3G55840, AT3G57460, AT3G57480, AT3G57540, AT3G57640, AT3G57700, AT3G57790, AT3G58200, AT3G58520, AT3G58720, AT3G58770, AT3G59695,
AT3G60370, AT3G61010, AT3G62080, AT3G62200, AT3G62220, AT3G62840, AT3G62988, AT3G63050, AT3G63070, AT3G63380, AT4G00005, AT4G00200, AT4G01735, AT4G01740, AT4G01860, AT4G01960, AT4G02250, AT4G02405, AT4G02410, AT4G03460, AT4G03505, AT4G03565, AT4G03965, AT4G07820, AT4G07990,
AT4G08370, AT4G08555, AT4G08691, AT4G08850, AT4G09360, AT4G10220, AT4G11000, AT4G11270, AT4G11450, AT4G11521, AT4G11790, AT4G11900, AT4G11930, AT4G13110, AT4G13330, AT4G13550, AT4G14385, AT4G14390, AT4G14815, AT4G14819, AT4G15053, AT4G15563, AT4G16080, AT4G16090, AT4G16162,
AT4G16195, AT4G16710, AT4G16840, AT4G16960, AT4G17215, AT4G17280, AT4G17590, AT4G17700, AT4G17998, AT4G18000, AT4G18900, AT4G20000, AT4G20080, AT4G20100, AT4G20770, AT4G20920, AT4G20930, AT4G22030, AT4G22530, AT4G22640, AT4G22840, AT4G22850, AT4G23330, AT4G23460, AT4G23470,
AT4G23610, AT4G23720, AT4G23860, AT4G23970, AT4G24090, AT4G24130, AT4G24160, AT4G24290, AT4G24300, AT4G24310, AT4G24644, AT4G25390, AT4G25580, AT4G25870, AT4G26380, AT4G26770, AT4G26940, AT4G27120, AT4G27620, AT4G27640, AT4G27657, AT4G28703, AT4G29780, AT4G30030, AT4G30640,
AT4G32000, AT4G32105, AT4G32360, AT4G33060, AT4G33820, AT4G33910, AT4G33985, AT4G34150, AT4G34180, AT4G34420, AT4G34550, AT4G34880, AT4G36197, AT4G36210, AT4G36660, AT4G37710, AT4G38260, AT4G38350, AT4G38820, AT4G39230, AT4G39235, AT4G39580, AT4G39820, AT4G39830, AT4G40020,
AT5G01130, AT5G01350, AT5G01570, AT5G01670, AT5G01980, AT5G02670, AT5G02680, AT5G03370, AT5G03380, AT5G03390, AT5G03495, AT5G04730, AT5G05190, AT5G06120, AT5G06125, AT5G06480, AT5G06660, AT5G08310, AT5G10150, AT5G10340, AT5G10605, AT5G10890, AT5G11250, AT5G11325, AT5G11360,
AT5G11970, AT5G12300, AT5G13890, AT5G13940, AT5G13950, AT5G14210, AT5G14495, AT5G14700, AT5G14710, AT5G15050, AT5G15260, AT5G15265, AT5G16170, AT5G16870, AT5G16880, AT5G17110, AT5G18210, AT5G18360, AT5G18500, AT5G19300, AT5G19390, AT5G19670, AT5G20181, AT5G21090, AT5G22680,
AT5G22690, AT5G22920, AT5G23989, AT5G24040, AT5G24240, AT5G25040, AT5G25050, AT5G25170, AT5G25320, AT5G25422, AT5G25440, AT5G25450, AT5G25920, AT5G25930, AT5G26180, AT5G27760, AT5G28310, AT5G28320, AT5G28630, AT5G28660, AT5G28830, AT5G29210, AT5G32450, AT5G35732, AT5G35735,
AT5G35950, AT5G36925, AT5G36930, AT5G37240, AT5G37480, AT5G38210, AT5G38212, AT5G38250, AT5G38270, AT5G38440, AT5G38900, AT5G38905, AT5G38990, AT5G39020, AT5G39430, AT5G39770, AT5G40090, AT5G40100, AT5G40590, AT5G40595, AT5G40690, AT5G40800, AT5G40960, AT5G40970, AT5G41100,
AT5G41170, AT5G42250, AT5G42325, AT5G42330, AT5G42420, AT5G42440, AT5G43100, AT5G43755, AT5G44065, AT5G44090, AT5G44350, AT5G44585, AT5G44910, AT5G44920, AT5G45240, AT5G45660, AT5G46260, AT5G46325, AT5G46510, AT5G46650, AT5G46915, AT5G46920, AT5G46950, AT5G47380, AT5G47740,
AT5G47860, AT5G48605, AT5G48657, AT5G49525, AT5G49555, AT5G51300, AT5G51590, AT5G51730, AT5G51800, AT5G52370, AT5G52800, AT5G52810, AT5G53030, AT5G53110, AT5G53486, AT5G54370, AT5G54720, AT5G54860, AT5G55055, AT5G55060, AT5G55100, AT5G55131, AT5G55132, AT5G55350, AT5G55460,
AT5G55600, AT5G55610, AT5G56075, AT5G56960, AT5G57000, AT5G57230, AT5G57960, AT5G58660, AT5G58720, AT5G59170, AT5G59410, AT5G59450, AT5G59540, AT5G59680, AT5G59790, AT5G59945, AT5G59990, AT5G60000, AT5G60010, AT5G60250, AT5G60530, AT5G60570, AT5G60750, AT5G61540, AT5G62140,
AT5G62420, AT5G62440, AT5G62460, AT5G63168, AT5G63195, AT5G63200, AT5G63900, AT5G64190, AT5G64540, AT5G64541, AT5G65166, AT5G65490, AT5G65495, AT5G66390, AT5G66480, AT5G66490, AT5G66910, AT5G67010, AT5G67020, AT5G67340, AT5G67410, AT5G67411, AT5MAT, ATAUX2-11, ATB' GAMMA,
ATG2, ATGA2OX1, ATHAL3B, ATHM2, ATL15, ATMND1, ATR2, ATSAC1B, AUG1, B73, BAK1, BAM7, BGAL12, BGLU45, bHLH39, BIA1, BIO1, BPEp, BRIZ1, BSK7, BSL1, BXL1, BXL3, bZIP2, CAD1,
CAD6, CAF1b, Cand6, CARA, CARB, CAT8, CAX4, CAX5, CBL7, CBP60G, CCR1, CCR4, CCX4, CDI, CERK1, CES101, CHI, CHX9, CID5, CINV1, CK1, CKL6, CLE6, CLT1, CLV1,
CNGC17, CNGC3, CNGC8, CNX5, CRCK3, CRK10, CRK11, CRK14, CRK24, CRK26, CRK3, CRK31, CRK41, CRK5, CRK6, CS26, CSN5A, CSN6B, CW9, CXE13, CYCB2;4, CYCD3;3, CYP705A20, CYP71B2, CYP71B21,
CYP71B7, CYP76C7, CYP78A8, CYP81D3, CYP81D7, CYP81D8, CYP81K1, CYP82C3, CYP96A5, CYSC1, D-CDES, DABB1, DAF1, DIN2, DLAH, DMP1, DRB3, DUF6, ECHIA, EDA39, EDA6, EDA8, EDL3, EER4, ELF5A-3,
EM1, emb1513, emb2739, EMB2744, emb2746, EMB2757, EMB2766, EMB3123, EMB3147, ENGase85A, EP3, EPC1, EPF1, ERF14, ERF9, ERO1, ERO2, ESP, EXLA3, EXO70C2, EXO70F1, FBW2, FCLY, FDM1, FEY,
FEZ, FH4, FH8, FKF1, FQR1, FRS4, FRU, G18F, G6PD4, GA2OX4, GAMMA-H2AX, GASA4, GATA16, GCS1, GGPS4, GH9B16, GH9B17, GLR3.3, GPCR, GRF7, GRP19, GRP2B, GSA1, GSO1, GSO2,
GSTF7, GSTU22, HAC4, HAE, HAOX1, HAT3, HB17, HB18, HB24, HB4, HBP5, HDG1, HEMA2, HEMG2, HLECRK, HMGB5, HO4, HRB1, HRS1, HSL1, HVA22J, IAA14, IIL1, ILL3, ILR2,
iPGAM2, IQD18, IQD24, IRT1, IWS1, J3, Kin3, KIPK, LAC10, LAC17, LACS4, LAG13, LARP6a, LBD26, LCR29, LCR36, LCR39, LCR43, LCR6, LDOX, LEA14, LECRKA4.1, LECRKA4.3, LHT7, LIP1,
LOG5, LOL2, LON1, LOV1, LOX3, LPA1, LPPepsilon1, LPPepsilon2, LSF1, LUL4, LUT1, LUT2, LYK5, LYM2, MAF5, MAP1B, MAP65-2, MAP70-2, MEK1, MES14, MIPS1, MIR168b, MIR426, MIR780, MIR829,
MIR870, MKK2, MKS1, MLO12, MMD1, MO1, MPK15, MPK17, MPK2, MPK3, MRPL11, MS2, MSRB2, MTM2, MTP11, MUB4, MVD1, MYB10, MYB120, MYB2, MYB41, NAC016, NAC032, NAC044, NAC052,
NAC094, NAK, NDL2, NHL8, NHO1, NiaP, NIG, NIP3;1, NIP4;2, NodGS, NPL41, NPR4, NPY5, NRPB10, NRPB12, NRPB3, NS1, NSL1, NTMC2T4, NUC-L2, OASA2, OBE1, OCT6, OEP7, OFP4,
OGG1, OPT1, ORP3C, OTP80, OTP87, OVA5, OWL1, PA200, PAPS2, PARG2, PAT1, PBL1, PDE312, PDE334, PDV2, PDX2, pEARLI4, PEN2, PEN3, PER4, PERK9, PES2, PEX11D, PGLP2, PGR5-LIKE A,
PHS1, PHT1;9, PHT4;3, PLDBETA1, POLA2, Pol{lambda}, PP2-A5, PP2-B14, PP2-B6, PP2C5, PPD5, PPI2, PPX2, PR4, PRA1.G2, PROPEP3, PROT2, PRP40A, PSAD-2, PSD1, PSK1, PSK3, PSK6, PSY1, PSY1R,
PUB12, PUM13, PUP18, PWP2, PYD2, PYRB, RABA1e, RAD51, RAP2.7, RAPTOR2, RBL6, RFI2, RGXT2, RHD3, RHS19, RIN13, RK3, RKD4, RLP13, RLP2, RLP30, RLP38, RLP5, ROPGEF1, ROPGEF4,
ROPGEF6, RPA, RPL12-C, RPL24A, RPM1, RPS2, RRS1, RTFL11, RTL1, RTL2, S1P, SAG24, SAP10, SAUR21, SCL5, SCPL45, scpl46, SD2-5, SDH2-3, SEC, SEF, SEN2, SEP1, SERPIN1, SK32,
SLY2, SMP1, SNAP33, SOBIR1, SOFL1, SOG1, SOL1, SPI, SPL, SPL1, SPL12, SPT1, SRF2, STN7, STOP1, STT3A, SUB1, SUVH4, SUVR1, SUVR2, SWI3A, SWI3C, SYP111, SYP112, SYP121,
SYP32, SYP73, SZF1, TAF4B, TBL15, TBL30, TBL45, TCP20, TET13, THH1, THO7, TI1, TOP1BETA, TOP3A, TPP, TPPC, TRX2, TRX5, TRY, TSPO, TT2, TTA1, U2.2, UBC33, UBP11,
UBP1B, UCC2, UGT73B2, UGT84A1, UGT84A4, UMAMIT15, UPS1, UVR8, VAD1, VAP27-1, VCL1, VHA-E3, VIP5, VMA10, VPS26A, VSR5, VSR6, VTC5, WAKL2, WAKL4, WAKL5, WAKL6, WRKY29, WRKY30, WRKY33,
WRKY35, WRKY47, WRKY50, WRKY57, XBAT34, XLG2, XTH12, YDA, YLS8, ZAC, ZAR1, ZWI
